Organism: Mus musculus
Source: ChIP-Atlas target genes
Method: ChIP-seq peaks within 1 kb of the transcription start site, averaged over public experiments; at most 1,000 genes are listed

Genes ranked by mean peak score (1000):
Ttc33, Otud1, Ric8a, Bet1l, Tspan4, Iscu, Septin7, Cfap126, Etv5, Entpd6, Rplp0, Pdk4, Crebl2, Ccni, 2010109A12Rik, Txnip, Zfp212, Frg1, Hexim2, Bcas3, Wdr48, Txnl4b, Dhx38, Zfp874b, Ccne2,
Cnnm3, Atp2c1, Armc3, Slc39a10, Fam53c, Nsmce4a, Hbp1, Asmt, Gpn3, Fam216a, Cbll1, Kiz, Arih2, Nr1d2, Nudt5, Cdc123, Prkdc, Mcm4, Zfp975, H4f16, Bet1, Tcp11l2, Btbd8, Supt7l, Slc4a1ap,
Vkorc1, Iba57, Ypel3, Adipor2, Dmac2, Dhx40, Prcc, Ddx24, Klf9, Sbf2, Ramac, Abhd4, Rpp14, Htd2, Ndufaf1, Erlec1, Asb3, Arhgef17, Tmem101, Klf7, Tprg1l, Rps14, Nub1, Letm2, Pik3ca,
Zfp282, Serinc1, Ubald2, Ralbp1, Ankrd13c, Mcm7, Ap4m1, Mtmr14, Ankrd40, Sspn, Ccng2, Snx29, Vps26b, Ncapd3, Tmbim6, Clk1, Cfh, Cry1, Yipf4, Naa35, Maz, Zbtb10, Pim1, Polr3b, Ercc3,
Dhx37, Frat2, Vps13b, Rcc1l, Nedd4, Tyw5, Maip1, Atf2, D2hgdh, Frat1, Fcho2, Cnbp, Ddx5, Cep95, Dek, Hexim1, Wnt5b, Cdadc1, Tfap4, Ctdsp2, Snrpb, Lin52, Aldh6a1, Dnajb9, Poc5,
Snrpc, Cwc22, Bcl7b, Zfp395, Rpf1, Taf4, Sqor, Wipi2, Pef1, Hibadh, Elf2, Tubb2a, Rnf20, Cox20, Kmt2c, Tnrc6b, Ccnd3, Gbp11, Unc50, Coa5, Klf15, Ints1, Akap10, Rmnd5a, Ttll10,
Ifi204, Rnf26, Ephx2, Tor1aip2, Tor1aip1, Rasgef1b, Ccdc28a, Tyro3, Zfp874a, Mrpl17, Ubxn6, Hdgfl2, AW146154, Herpud1, Wipf1, Xpo7, Dmxl1, Coq8a, Rab5b, Polr1f, Pou2f1, Ghitm, Cfap20, Pot1a, Scrn3,
Sass6, Cirsr, Knl1, Hemk2, Slc39a7, Rxrb, Tsc1, Abtb1, Klhdc2, Brd3, Pde4b, Abca9, Slc26a11, Sgsh, Osbpl2, Gabpa, Atp5pf, Klhl15, Kdm2b, Ndufs4, Fbxo6, Fyco1, Serinc3, Greb1, Mon1a,
Uhrf2, Zfx, Mfap3, Fam114a2, Fam98b, Ubl7, Trim23, Trappc13, Shld3, Sec62, Ubap2l, Ltap1, Vps51, Samtor, Mrtfb, Wdfy2, Ythdc1, Mrpl34, Atg12, Ap3s1, Ppp1cb, Max, Trib1, Tpp2, Tef,
Btg1, Ndufb3, Hycc2, Spty2d1, Sdk1, Cic, Ncoa2, Garem1, Zfand6, Tcf4, Lipa, Pi4k2a, Eif2b2, Arhgap11a, Ttc32, Ubald1, Kif20a, Brd8, Tbc1d15, Xrn2, Mical3, Dph6, Osgep, Apex1, Rsf1,
Lrrc58, Aamdc, Zfp532, Herpud2, Atxn7l1, Abcd2, Trmt13, Mtx3, Zfp595, Rsrp1, Mxi1, Ssbp3, Zfp119a, Timm9, Sumf1, 2700049A03Rik, Cstf2t, Psmd3, Psd4, Pnrc1, Phf8, Gpatch8, Mrpl44, Dennd6a, Rbm33,
Foxo3, Tbx3, Ing3, Ifi211, Stag2, Gabpb1, Gar1, Fam76b, Nme1, Dhx30, Nfyc, Ndufa6, Pdxdc1, Mpv17l, Hnrnpul1, Ccdc91, Selenop, Brca2, Mmadhc, Atf6, Mob2, Mrpl21, Ighmbp2, Nrde2, Map9,
Dnajc24, Xpnpep3, St13, Cdkn2aip, Pierce2, Ccpg1, Armc1, Crebrf, Serpinb9, H1f10, Ppp6r2, Dusp23, Numa1, Wdr45, Pih1d2, Nkapd1, Get1, Ino80, Nr2c2, Grn, Rae1, Zranb2, Nek7, Kdm5a, Atp6v0e,
Piwil4, Amy1, Trmt10a, Ostc, Casd1, Dars2, Amfr, Npc1, Xpa, Nfat5, Ibtk, Uba5, Acad11, Tom1l2, Senp6, Wdr46, Pfdn6, Tsg101, Tmem242, Tmem17, Slc12a6, Oxsm, Cdc45, Klhl24, Fbxl3,
Elac2, Akr1cl, Chic2, Bbc3, Dusp6, Mrps30, Zc3h13, Pan3, Ubxn7, Zfp959, Kdm5c, Smarce1, Jmy, Zfp740, Osbpl9, Lsm6, Ddit4, Skic3, Lipo3, Arsk, Polr2a, Gpsm1, Ube2l3, Atxn3, Eaf2,
Virma, Mthfsl, Becn1, Crem, Auh, Tmigd1, Mxd1, Ccz1, Kdm4d, Cwc15, Supt4a, Trim44, Sema4b, Tcf7l2, Cep120, Eif1ad, Banf1, Cited2, Pigk, Gprc5c, Ehbp1, Wdr18, Tbc1d12, Dusp10, 1700056E22Rik,
Sgms1, Tmpo, Dnajc10, Zfp119b, Snw1, Rad21, Ppp1r15a, Plekha4, Zdhhc6, Vti1a, Fbxo22, Rnf103, Ambra1, Sdhaf2, Cpsf7, Psen2, Drc8, Cdk14, Tbc1d17, Akt1s1, Nudt15, Ube2b, Nme6, Ift46, Sugct,
Rsbn1l, Nhlrc2, Mplkip, Siral2, Dclre1a, Akt2, Mbtps1, Drc3, Insr, Retreg1, Nek2, Maml3, Slc25a36, Mdm2, Ing1, Tmem59, Tceanc2, Zfp949, H13, Ift70b, Arhgap42, Prdm5, Wdpcp, Utp18, Mdh1,
Mbtd1, Usp19, Tgoln2, Tgoln1, Etaa1, Gfpt1, Wdr73, Tlk2, Baz2b, Alyref2, Ap1g1, Akap9, Zbtb5, Spata17, Gpatch2, Spock2, Dhx8, Slu7, Kctd20, Lrp1, Kxd1, Tmem106b, Mrpl45, Ino80d, Arhgap12,
Smc3, Phlpp1, Kdm3a, Gtf2b, Tmem259, Rbm42, Kif13a, Dapk3, Ciao3, Tnpo1, Asxl1, Mrpl40, Hira, Sec24c, Dennd4c, Srp54a, Crppa, Mtpap, Apobec1, Eef1akmt2, Cwf19l2, Zfyve1, Tasor, Plcd1, Bcl2l11,
Vnn1, Atg14, Pramel12, Cimip6, Dis3l, Acbd5, Rps17, Dusp4, Suclg1, BC005537, Uqcrh, Tspyl1, Lrrc41, Btg3, Ice2, Srp54c, Srp54b, Slc15a4, Zfp560, Sfswap, Polg2, Lysmd2, Hspbp1, Epc1, Cep63,
Anapc13, Rps6ka5, C1ra, Pop7, Zswim7, Ttc19, Ccar1, Zfp518a, Ip6k1, Fra10ac1, Trappc2b, Vps36, Tigit, Rpl27a, Csnk1d, Ints9, Hmbox1, Plekha3, Zfp668, Zfp646, Rnf7, Pkn2, Gss, Taf4b, Smim10l1,
Mief1, Atxn7l3b, Gpr19, Cul5, Myl6b, Clns1a, Spata1, Pcmtd2, Gng5, Spns1, Mesd, Map2k1, Lztfl1, Kmt5b, Calm2, Mrpl1, Ilf3, Tnrc6a, Mthfd2l, Med24, Copb1, Zfp113, Sem1, Oasl1, Mff,
Syf2, Smo, Nup153, Hjurp, A730008H23Rik, H3c6, Zzef1, Txndc15, Cyb5d2, Crbn, Zfp335, Exd1, Chp1, Slc25a23, Pcm1, Patz1, Map3k8, Psma2, Mrpl32, Tfdp2, Neil1, Ehmt1, Uqcc6, Cutc, Cox15,
Aacs, Lemd3, Braf, Bbs2, Ssbp2, Atp9b, Fgd4, Ect2, Adam5, Phip, Dcaf11, Lipo2, Trpc6, Psmf1, Elk4, Rita1, Ddx54, Tmx4, Ranbp2, Btf3, Dtwd2, Wdr41, Ppm1d, Cdc50a, Slc25a26,
Ern1, Cdk5rap2, Utp3, Klhl18, Kif9, Atosa, Yipf2, Timm29, Rnasel, Fbxl20, Nupr2, Mthfs, Clasp1, Uhmk1, Rhbdf2, Sugp1, Setx, Mau2, Iws1, Nsfl1c, Rbm18, Mrrf, Fdxacb1, Cfap68, Zfp507,
Tent2, Art4, Zfp101, Slc25a11, Rnf167, Pnkd, Lmbr1l, Aamp, Rmdn1, Ppwd1, Cenpk, Adam10, Rbm39, Ccdc117, Anapc5, Mapkap1, Cwf19l1, Actl6a, Zer1, H3f3a, Klhl9, Cd300lg, Abhd8, Smpd3, Iqcb1,
Ctdp1, Patj, Uri1, Ybey, Mcm3ap, Tex10, Nufip2, D16Ertd472e, Prkacb, Fut10, Senp3, Plekhm3, Imp3, Slc39a3, Tmem68, Tgs1, Amd2, Amd1, Mtdh, Cep135, 4930524B15Rik, Vcp, Nsmaf, Art3, Nr1h4,
Mettl4, Calhm5, Ngly1, Gm33989, Rbfox2, Polr3e, Rictor, Epc2, Srd5a3, Nr1h2, Extl3, Snx3, Arhgef1, Ajuba, Rangap1, Nup205, Mtpn, Sfxn3, Oga, Ypel2, Rnls, Slc5a6, Atraid, Rsph3a, Gpr180,
Ift38, Cep72, 1700037C18Rik, Tmem87b, Timm21, Nfx1, Fbxo15, Slc44a1, Rab2a, Med23, Kti12, Abca1, St8sia1, Mb21d2, H4c14, Slc6a9, Ints12, Gstcd, Pnpla8, Paip2b, Homer1, AW549877, Rdh14, Mettl9, Cadm1,
1110004F10Rik, Noazfp, Map4k1, Eif3k, Thnsl1, Fhit, Enkur, Zfp963, Ube2i, Isyna1, Hes1, Dstn, Parp12, Actr8, Tmem71, Stam, Nup93, Gabarapl1, Sgf29, Rala, Med21, Map2k5, Tax1bp1, Sike1, Cetn3,
Lrrc61, Miso1, Tomm7, Tprkb, Tnpo3, Pak1ip1, Nat8f1, Tia1, Fam169b, Cltc, Szt2, Med8, Kdm7a, Usp47, Clec2d, Zfp866, Pum1, Ints14, Ints10, Wdr75, Haus1, Rps5, Smarcad1, Dazap2, Zfp868,
Ddx6, Meis1, Stk11, Zfp882, Rexo4, Otud4, Dnah7b, Ube2f, Lyrm4, Fars2, Tsn, Cr1l, Cpsf1, Phf5a, Kdsr, Aco2, 4930453N24Rik, Snapin, Resf1, Pcif1, Gprc6a, Dut, Ubxn4, Ndufs2, H2ac21,
Glcci1, Clasp2, 1600014C10Rik, Zfp91, Lpxn, Armh3, Kat8, Fam174a, Ddit4l, Ythdf2, Phrf1, Leng1, Aftph, Mkln1, Aff4, Sf3b3, Ppp2r5e, Cog4, Aggf1, Ptpra, Ptbp2, Lig3, Pdss2, Nr2c1, Hsd17b1,
Fam204a, Zscan25, Bnip3l, Zfp524, Fiz1, Mageb3, Ctdspl2, Naca, Reps1, Rad50, Micu1, Gtf3c5, Zfp638, Yap1, Serpinb6a, Ripk1, Ezh1, Aktip, Tmed10, Nek9, Commd1, Vgll4, Cct4, Ube3a, Srp14,
Zfp994, Ythdf3, Ube3c, Sun1, Rfx3, Mrpl23, Aspscr1, Rb1cc1, Nol8, Ndufs1, Mrps28, Heatr6, Eef1b2, Cenpp, Lin9, Chd1l, Adipor1, Riok1, Pink1, Nuf2, Slc71a2, Fam8a1, Cage1, Appl2, Zfyve9,
Zdhhc1, Pard3b, Lemd2, Matr3, Zfp592, Polr2m, Mef2d, Chchd5, Tmem231, Msantd3, Mios, Atf7ip, Ankrd28, Poglut3, Zc3h6, Yipf5, Eif4h, Cog3, Stpg2, Heca, Dhx33, Hnrnpm, Bcl6, Tfb2m, Setd3,
Epb41l1, Cnst, Ccnk, Slc38a2, Akt1, Secisbp2, Zfp995, Wbp11, Ube4b, Sgpl1, BC049715, Slf1, Slc35d1, Peli1, Mkrn1, Fancc, 2210408I21Rik, Tram1, Mbtps2, Gm7072, Siah1a, Pura, Nop14, Grk4, Fbxw25,
Zc3hav1l, Dpp9, Ubxn8, Dipk1a, Ylpm1, Slc10a7, Rbmxl1, Rap2a, Otub1, Slc2a12, Kmt2d, Cul1, Spice1, Slmap, Scnm1, Pnisr, Macir, Lysmd1, Ikzf5, Acadsb, Srek1, Sharpin, Rcc2, Maf1, Tmem147,
Tyw3, Cryz, Taf9, Slc39a13, Retreg2, Rad17, Cnppd1, Ankrd17, Ak6, Ubn2, Smc4, Rpl3, Ift80, Gmfb, Tiparp, Mat2b, Dad1, Zcchc4, Srp19, Apool, Nacc1, N4bp2l2, Mrpl58, Dynlt2a2, Dynlt2a3

Factor: Foxl2 (forkhead box L2)
